Organism: Homo sapiens
Source: Harmonizome dataset HMDB Metabolites of Enzymes
Set type: metabolite
Association: protein-metabolite associations by manual literature curation
Measurement: association by literature curation

Genes (34):
APOA1, APOA4, APOA5, APOB, APOC3, APOE, CD36, CEL, CES1, CETP, CPT1A, CPT1B, CPT2, DGAT1, DGAT2, LIPA, LIPC, LIPE, LIPF, LIPG, LPL, MGLL, MOGAT1, MOGAT2, MOGAT3,
MTTP, P4HB, PLB1, PNLIP, PNLIPRP1, PNLIPRP2, PNPLA3, PNPLA4, SLC27A1

Gene set: TG(18:2(9Z,12Z)/22:1(13Z)/18:4(6Z,9Z,12Z,15Z))
Link: http://www.hmdb.ca/metabolites/HMDB52600
